Organism: Homo sapiens
Source: KEA3, NetworKIN library
Content: substrates predicted by NetworKIN

Predicted substrates (8):
- DNAJC6 (DnaJ heat shock protein family (Hsp40) member C6)
- PRLR (prolactin receptor)
- CSN2 (casein beta)
- NCAPD2 (non-SMC condensin I complex subunit D2)
- SUGT1 (SGT1 assembly cochaperone of MIS12 kinetochore complex)
- PTPN3 (protein tyrosine phosphatase non-receptor type 3)
- VAV2 (vav guanine nucleotide exchange factor 2)
- PRL (prolactin)

Kinase: NEK3 (NIMA related kinase 3)
